Set: PMC7426400-Data Sheet 1.docx-3-ATF1 ATF1
Species: Homo sapiens
Database: Enrichr library Rummagene transcription factors
Study: PMC7426400
Set type: gene sets mined from supplementary tables of open-access papers
Resource: https://rummagene.com/

Genes (11):
- CEBPD (CCAAT enhancer binding protein delta)
- E2F6 (E2F transcription factor 6)
- EZH2 (enhancer of zeste 2 polycomb repressive complex 2 subunit)
- GATA2 (GATA binding protein 2)
- JUN (Jun proto-oncogene, AP-1 transcription factor subunit)
- MYBL2 (MYB proto-oncogene like 2)
- NR2F2 (nuclear receptor subfamily 2 group F member 2)
- RXRA (retinoid X receptor alpha)
- SREBF2 (sterol regulatory element binding transcription factor 2)
- TAL1 (TAL bHLH transcription factor 1, erythroid differentiation factor)
- YY1 (YY1 transcription factor)
